primary ciliary dyskinesia 13
Danio rerio, Alliance of Genome Resources disease annotations

A primary ciliary dyskinesia that is characterized by inner and outer dynein arm defect, immotile cilia, and variable occurence of laterality defects and has material basis in homozygous or compound heterozygous mutation in the LRRC50 gene on chromosome 16q23-q24.

Identifier: DOID:0110618
Synonyms: CILD13; DNAAF1-related condition; DNAAF1-RELATED DISORDERS; primary ciliary dyskinesia 13, with or without situs inversus
Parent terms: is a primary ciliary dyskinesia
Evidence codes: IEA electronic annotation

Associated genes (1):
- dnaaf1 (dynein axonemal assembly factor 1): implicated via orthology, IEA based on DNAAF1 (Hsa)
